GO term: DNA repair-dependent chromatin remodeling
Species: Arabidopsis thaliana
Database: Gene Ontology annotations
Description: A chromatin remodeling process that allows DNA repair enzyme to access genomic DNA and repair DNA lesions.
Identifier: GO:0140861
Synonyms: DNA damage-dependent chromatin remodelling
Parent terms: is a chromatin remodeling; part of DNA damage response
Aspect: biological process
Evidence codes: IBA biological aspect of ancestor

Genes annotated directly (2):
- AT2G17930 (Phosphatidylinositol 3- and 4-kinase family protein with FAT domain-containing protein): involved in, IBA
- AT4G36080 (phosphotransferases/inositol or phosphatidylinositol kinase): involved in, IBA
